GOBP_NEGATIVE_REGULATION_OF_RELEASE_OF_SEQUESTERED_CALCIUM_ION_INTO_CYTOSOL
Mus musculus, MSigDB 2026.2.Mm, GO biological process

negative regulation of release of sequestered calcium ion into cytosol

Exact source: GO:0051280

Members (11):
- Calm1 (calmodulin 1)
- Tgfb1 (transforming growth factor, beta 1)
- Fcrl5 (Fc receptor-like 5)
- Trdn (triadin)
- Prkce (protein kinase C, epsilon)
- Ntsr1 (neurotensin receptor 1)
- Gsto1 (glutathione S-transferase omega 1)
- Pkd2 (polycystin 2, transient receptor potential cation channel)
- Fkbp1b (FK506 binding protein 1b)
- Calm2 (calmodulin 2)
- Tgfb2 (transforming growth factor, beta 2)
